microRNA set: positive regulation of potassium ion transmembrane transport (GO:1901381)
Species: Mus musculus
Database: miEAA, GO Annotations indirect mature

microRNAs (61):
- mmu-miR-33-5p
- mmu-miR-669j
- mmu-miR-301b-3p
- mmu-miR-466m-5p
- mmu-miR-9-5p
- mmu-miR-669g
- mmu-miR-466p-3p
- mmu-miR-466d-3p
- mmu-miR-590-3p
- mmu-miR-124-3p
- mmu-miR-467g
- mmu-miR-19b-3p
- mmu-miR-582-5p
- mmu-miR-466n-3p
- mmu-miR-669b-5p
- mmu-miR-15a-5p
- mmu-miR-365-3p
- mmu-miR-362-3p
- mmu-miR-466m-3p
- mmu-miR-136-5p
- mmu-miR-297b-3p
- mmu-miR-362-5p
- mmu-miR-466e-3p
- mmu-miR-425-5p
- mmu-miR-30e-5p
- mmu-miR-1954
- mmu-miR-466d-5p
- mmu-miR-34b-5p
- mmu-miR-1b-5p
- mmu-miR-466i-5p
- mmu-miR-466b-3p
- mmu-miR-26a-5p
- mmu-miR-466i-3p
- mmu-miR-466o-3p
- mmu-miR-669i
- mmu-miR-466k
- mmu-miR-466l-5p
- mmu-miR-466h-5p
- mmu-miR-741-3p
- mmu-miR-669m-5p
- mmu-miR-541-5p
- mmu-miR-466a-3p
- mmu-miR-488-3p
- mmu-miR-466c-3p
- mmu-miR-133a-3p
- mmu-miR-297a-5p
- mmu-miR-466j
- mmu-miR-466n-5p
- mmu-miR-7b-5p
- mmu-miR-149-5p
- mmu-miR-669f-3p
- mmu-miR-5101
- mmu-miR-448-3p
- mmu-miR-3105-5p
- mmu-miR-467f
- mmu-miR-24-3p
- mmu-miR-340-5p
- mmu-let-7b-5p
- mmu-miR-323-3p
- mmu-miR-329-3p
- mmu-miR-669m-3p
